Organism: Homo sapiens
Source: ChEA3 tissue library, muscle
Content: genes co-expressed with the factor in samples of this tissue

Co-expressed genes (300):
HOXB3 JPH4 TEX22 PABPC5 SFRP1 IP6K2 HOXA2 HOXB2 NMBR CYP2D7 HPCA UNC119B ZSCAN23 WBP1 SLC16A14 UBAP2L TMEM79 EPS8L1 TRAM1L1 DDAH2 AMBN NHSL3 DDX39B QRICH1 HOXB5
H1-12P NYNRIN CBX8 BTN2A2 MAGED4 PLXNB1 SCGN C19orf81 PROCA1 STK36 LRP2 DNASE1L2 TRO SAP30 KLK5 PDCD7 H2AC25 RP11-301M17.1 AD000671.6 AGAP14P REC8 LZTS2 LSAMP ATRIP CHN1
KB-1269D1.8 H2BP2 LBX2 CAPSL RBAK-RBAKDN CERS2 TBX18 SMG8 C19orf44 VSIG8 TMEM187 SLC13A3 EFNA5 PCED1A SSH3 RANBP1 CACNB3 VN2R19P CES5AP1 WRAP53 XXBAC-BPG248L24.12 FZD2 RP5-874C20.8 PMS2P2 SYS1-DBNDD2
ORAI3 USP43 CCDC134 DNAI7 CARHSP1 AC003002.4 CCNB3 MAGEE1 EPHB2 WLS LRRC55 PRSS57 MAPK7 BNC1 AL358852.1 PGRMC1 POLDIP3 ANKRD34A CDPF1 TAF10 RP11-834C11.7 CR1L PTK7 CYP2C8 TRAIP
NEMP2 ACTRT3 HOXB7 DAPK1 ADGRF3 SFTPA1 ZNF474 CHST8 NISCH PBX3 RP11-589N15.1 SNCAIP CTD-2554C21.1 LONRF2P2 TUBA5P MTMR11 EXOC5P1 CABS1 RP1-261G23.4 RP11-347H15.2 RP5-875O13.7 IFT140 FRMPD2B LDB1 TMCC1P1
RETN GJC2 RP11-342F17.2 POU3F1 OR7E148P HMG20B PCMTD1P7 AC006427.2 SCRN1 TOP1 IL23A RP11-729L2.2 HOXA10-HOXA9 KDM4D FBXL19 ARHGEF40 NPM1P14 ZIC4 MARK3P3 EPHX3 RP11-1K3.1 CCDC89 MROH6 RP11-318A15.7 ZNF628
TRGV10 RP11-511I11.1 HBZ RP5-1132H15.3 RP11-259P6.3 DNAJB5P1 APP LL0XNC01-240C2.1 TFAP2B SNX17 RP11-1305N21.3 EHMT2 PMS2P7 RUSF1 CYB5D2 MSGN1 NEK8 F9 STK26 ZBTB12 FGD1 RP11-475E11.9 PAQR5 PCDHGC3 CFAP20
RP11-119J18.1 RNF26 RBM15B SHROOM1 CCDC188 AC010522.1 RHOF C2CD4B DCAF7 CTD-2213F21.1 TSSK6 CCDC28A-AS1 XPC NLGN2 ING4 CDK20 SIRT6 IST1 P2RY12 SOWAHA NAP1L1 KLHL35 RFESD RBMX PTPN9
BRAT1 CTD-3105H18.16 GSTA9P AC003002.6 CBX6 MUC16 PCGF2 H4C9 NSMF SALL2 ABCB5 MRGBP AHSP TOR2A TMEM198B FDXACB1 ZNF696 RP1-169K13.3 PRKAR1B RETREG2 MST1 CCDC61 AC018755.18 C9 HOXB6
FOXD4L1 B9D1 CCBE1 CFI USP11 RIMS3 DKC1 GRIK5 CFAP119 CDC42SE1 POLR2A ABR BRD2 EFNB2 STAT6 GYPB RANBP3 SEPTIN7P3 TEPSIN H2BC18 CDIPT TRIP6 ADM PPP1R9B NRSN2
UNC119 CHD3 SEC24C MEN1 SPIN1 SDK1 B3GNT8 CITED2 MEIS3 SMARCA1 ATL1 ZFTA OGFR RP4-583P15.15 RBPJ IP6K1 TMEM98 ATXN7L3 ROR2 NFATC4 WSB1 DAZAP2 ZNF317 H2BC6 GAL3ST4
YY1 ZBED8 CYBC1 TRAF7 CFAP144 HS2ST1 CLIP3 PANO1 WASF1 ADAMTS8 SOX12 CCAR1 CDK19 AC104389.1 BOLA1 MBOAT7 SEPTIN2 TNPO2 GRIA1 C4orf46 CDON AQP11 PROSER2 SYNGAP1 IRF3

Transcription factor: HOXB4 (homeobox B4)
